Organism: Homo sapiens
Source: Human Protein Atlas (part 1 of 2)

Genes (1437):
- STK24: (potential, p 7.75e-4)
- BYSL: (validated, p 1.23e-6)
- GPATCH3: (validated, p 6.99e-4)
- USP1: (validated, p 2.20e-4)
- TMEM120A: (potential, p 1.17e-5)
- PAQR9: (potential, p 2.31e-6)
- CDK2AP1: (potential, p 4.68e-4)
- OLA1: (validated, p 5.20e-6)
- RPS14: (validated, p 4.35e-4)
- EIF3D: (validated, p 5.02e-4)
- XK: (potential, p 2.05e-4)
- PIGX: (validated, p 3.43e-4)
- MIIP: (validated, p 7.34e-4)
- GINS1: (validated, p 3.44e-7)
- ORC1: (validated, p 1.56e-5)
- BCORL1: (potential, p 1.42e-5)
- RAD23A: (validated, p 3.41e-4)
- CDKN2A: (validated, p 9.98e-6)
- TRIM31: (potential, p 1.54e-5)
- NEK2: (validated, p 1.06e-6)
- BRI3BP: (validated, p 4.88e-5)
- DNMT3A: (validated, p 7.61e-4)
- APOBEC3A: (potential, p 2.37e-4)
- PSMD10: (potential, p 8.65e-5)
- MDH1: (potential, p 4.52e-4)
- PNO1: (validated, p 2.61e-4)
- NUFIP1: (potential, p 6.71e-4)
- SRP68: (potential, p 1.89e-4)
- EPDR1: (potential, p 8.61e-5)
- TOMM40: (validated, p 3.21e-4)
- KCTD5: (validated, p 1.08e-4)
- MRPS18A: (potential, p 3.87e-4)
- DTYMK: (validated, p 2.23e-12)
- TCP1 (t-complex 1): (validated, p 1.50e-5)
- CMAS: (potential, p 6.01e-6)
- MRPL51: (validated, p 9.08e-10)
- STEAP1: (potential, p 9.87e-4)
- UNC93A (unc-93 homolog A): (potential, p 6.34e-4)
- ZMAT5: (potential, p 1.36e-4)
- MORF4L1 (mortality factor 4 like 1): (potential, p 4.47e-4)
- RHBDD2: (potential, p 4.27e-4)
- HNRNPL (heterogeneous nuclear ribonucleoprotein L): (validated, p 5.31e-4)
- MRM1: (potential, p 1.35e-4)
- SLC25A26: (potential, p 8.12e-4)
- AKR1C1: (validated, p 3.42e-6)
- NDUFS6: (potential, p 1.41e-4)
- GPRC5D: (potential, p 2.23e-5)
- MTMR14: (potential, p 6.21e-4)
- YEATS4: (validated, p 1.76e-4)
- CDC42: (validated, p 3.25e-4)
- HSPBP1: (validated, p 1.10e-4)
- ATP1B3: (validated, p 1.04e-6)
- PTP4A2: (validated, p 2.31e-6)
- CDC45: (validated, p 4.14e-8)
- CCDC47: (validated, p 4.41e-4)
- CETN3: (potential, p 5.41e-5)
- BOP1: (validated, p 1.06e-4)
- RNF220: (validated, p 4.60e-6)
- RPA3: (validated, p 2.59e-4)
- RPN1: (validated, p 1.89e-6)
- POLE2: (validated, p 1.70e-4)
- CKLF: (validated, p 4.29e-4)
- SMAP1: (validated, p 8.40e-5)
- RAB10: (validated, p 8.52e-4)
- RMI2: (validated, p 8.79e-6)
- BANP: (validated, p 1.05e-5)
- MRPL35: (validated, p 4.41e-4)
- EIF3F: (potential, p 6.63e-7)
- CENPW: (validated, p 5.32e-8)
- APRT: (validated, p 1.54e-4)
- NOL11: (potential, p 3.89e-4)
- TUBG1: (validated, p 1.50e-6)
- RPL8: (validated, p 2.31e-4)
- CNPY2: (validated, p 9.25e-7)
- BTF3: (validated, p 2.60e-4)
- KIF20A: (validated, p 1.50e-7)
- FUNDC2: (validated, p 5.74e-5)
- MZT2A: (potential, p 3.31e-6)
- MED8: (validated, p 9.45e-5)
- NAP1L1: (validated, p 7.36e-6)
- CHCHD4 (coiled-coil-helix-coiled-coil-helix domain containing 4): (potential, p 3.07e-6)
- TMEM38B: (potential, p 9.27e-5)
- COX7A2L: (validated, p 2.85e-4)
- NUP85: (validated, p 7.96e-4)
- SOX12: (validated, p 3.70e-6)
- DCTPP1: (validated, p 2.27e-5)
- TMEM203 (transmembrane protein 203): (potential, p 1.66e-5)
- SUZ12: (potential, p 3.04e-5)
- QNG1: (potential, p 8.87e-4)
- MATCAP2 (microtubule associated tyrosine carboxypeptidase 2): (potential, p 8.22e-4)
- CA9: (validated, p 7.41e-4)
- MCM10: (validated, p 4.21e-8)
- TRNAU1AP: (validated, p 4.46e-4)
- PSMB5: (validated, p 2.93e-6)
- MAZ: (validated, p 2.08e-4)
- PPP1CA: (potential, p 7.76e-5)
- MRPL33: (validated, p 7.74e-4)
- NME1: (validated, p 3.12e-8)
- MAN1B1: (validated, p 4.24e-4)
- RPL7A: (validated, p 3.77e-5)
- SKIC8: (potential, p 1.11e-5)
- PDIA4 (protein disulfide isomerase family A member 4): (potential, p 8.04e-4)
- RAD51AP1: (validated, p 1.94e-4)
- CD276: (potential, p 2.76e-4)
- TARBP2: (validated, p 7.63e-5)
- IGBP1: (potential, p 7.16e-5)
- SAC3D1: (validated, p 3.68e-6)
- PDCD2: (validated, p 1.49e-5)
- NGLY1: (potential, p 8.91e-4)
- CFAP144: (potential, p 2.60e-6)
- CCZ1: (potential, p 3.24e-4)
- DTD1: (potential, p 3.69e-4)
- PSMA4: (potential, p 5.30e-5)
- PPP1R14B: (validated, p 2.23e-4)
- ZBTB9: (potential, p 3.34e-4)
- RAB7A (RAB7A, member RAS oncogene family): (validated, p 4.84e-6)
- MFAP1: (validated, p 2.80e-4)
- DERA: (potential, p 6.71e-5)
- RBM42: (validated, p 1.33e-4)
- RCC1: (validated, p 4.66e-7)
- VPS29: (validated, p 6.42e-4)
- ATP6V0B (ATPase H+ transporting V0 subunit b): (validated, p 1.39e-4)
- RRM1 (ribonucleotide reductase catalytic subunit M1): (potential, p 2.18e-4)
- AURKAIP1 (aurora kinase A interacting protein 1): (potential, p 1.94e-4)
- MRPL20: (potential, p 5.64e-4)
- EXO1: (validated, p 3.44e-7)
- PRRC2A (proline rich coiled-coil 2A): (potential, p 7.08e-4)
- EIF4A3: (validated, p 3.42e-7)
- ECE2: (potential, p 8.66e-9)
- FKBP11: (potential, p 6.38e-5)
- DKC1: (validated, p 1.15e-6)
- PDAP1: (validated, p 2.06e-6)
- KHSRP: (potential, p 3.92e-4)
- AGBL5: (validated, p 2.43e-6)
- MARCKS: (validated, p 8.92e-5)
- FLOT2: (potential, p 1.14e-4)
- MSH2: (validated, p 3.63e-5)
- CCT2: (validated, p 6.95e-6)
- JUP: (potential, p 4.87e-5)
- M6PR: (potential, p 3.42e-4)
- RPL36: (potential, p 4.98e-6)
- TXNDC12: (validated, p 6.90e-4)
- C9orf40: (validated, p 1.39e-5)
- ARF5: (potential, p 2.01e-4)
- UBE2O: (validated, p 4.13e-4)
- FANCD2: (potential, p 1.50e-4)
- SPPL3: (validated, p 1.86e-4)
- TOMM7: (potential, p 9.34e-6)
- TMEM50A: (validated, p 3.04e-4)
- NOL10: (validated, p 3.53e-7)
- PGS1: (potential, p 7.63e-4)
- TFDP2: (validated, p 5.85e-4)
- SUV39H1: (potential, p 9.10e-6)
- EFTUD2: (validated, p 7.07e-5)
- PPIL1: (validated, p 6.14e-4)
- RCC2: (validated, p 5.05e-4)
- CEBPZ: (validated, p 3.26e-4)
- C1orf174 (chromosome 1 open reading frame 174): (validated, p 7.85e-6)
- DHX37: (validated, p 7.09e-7)
- E2F6: (validated, p 5.24e-5)
- ZDHHC16: (potential, p 6.28e-4)
- EIF2B5: (validated, p 6.17e-4)
- PAK1IP1: (validated, p 1.00e-5)
- HSPE1: (potential, p 4.98e-6)
- DCTN2: (validated, p 1.04e-5)
- NRAS: (validated, p 2.91e-4)
- NUF2: (validated, p 1.81e-6)
- BRK1: (validated, p 4.59e-7)
- EEF1E1: (validated, p 5.53e-4)
- ARPC5L: (potential, p 3.47e-4)
- RPS23: (validated, p 8.33e-4)
- EIF1AX (eukaryotic translation initiation factor 1A X-linked): (potential, p 5.64e-4)
- UTP18: (validated, p 2.15e-7)
- SLC30A6: (validated, p 2.77e-4)
- ICMT: (validated, p 1.36e-5)
- C14orf119: (validated, p 3.89e-4)
- TSLIG3A: (validated, p 2.61e-4)
- TCF19: (potential, p 9.29e-6)
- TSPAN33: (potential, p 7.36e-4)
- GLO1: (validated, p 2.84e-5)
- SRSF1: (validated, p 1.33e-4)
- NOP16: (validated, p 3.12e-4)
- FBXO22 (F-box protein 22): (potential, p 7.23e-4)
- PSMB3: (potential, p 8.17e-4)
- KIF2C: (validated, p 5.57e-8)
- CDC25B: (validated, p 4.00e-4)
- RPL24: (validated, p 1.51e-4)
- ALG3: (validated, p 1.02e-4)
- PPP2R5D: (potential, p 1.58e-4)
- POLR2H: (validated, p 6.56e-4)
- PRIM1 (DNA primase subunit 1): (validated, p 4.47e-6)
- KATNAL2: (potential, p 7.11e-4)
- DFFA: (validated, p 6.37e-5)
- CDCA4: (validated, p 5.71e-5)
- CCDC86: (validated, p 1.00e-5)
- SACK1D: (validated, p 1.00e-6)
- SNRPD2: (validated, p 8.95e-8)
- DUS4L: (potential, p 3.51e-4)
- IER3IP1: (validated, p 2.19e-5)
- PHF5A: (validated, p 6.21e-4)
- TNFRSF11A: (potential, p 6.59e-4)
- STOML2: (validated, p 5.12e-5)
- GINS2: (validated, p 1.09e-6)
- TLE3: (potential, p 2.81e-4)
- GMPPA (GDP-mannose pyrophosphorylase A): (validated, p 4.78e-4)
- ASNSD1 (asparagine synthetase domain containing 1): (validated, p 5.56e-4)
- LPCAT3: (potential, p 2.84e-4)
- SLC25A39: (validated, p 6.79e-7)
- MED24: (potential, p 6.75e-4)
- HTR1D: (potential, p 3.72e-9)
- LMNB1: (validated, p 4.52e-7)
- CEP85: (validated, p 3.84e-4)
- PARD3: (validated, p 8.27e-4)
- DHX57: (validated, p 3.01e-4)
- ZCCHC3: (potential, p 5.96e-5)
- CENPK: (validated, p 1.32e-4)
- RAD54L: (validated, p 3.14e-6)
- NUDT1: (validated, p 8.07e-8)
- TYW3: (validated, p 7.25e-4)
- CAPZB: (validated, p 6.46e-5)
- PHB1: (potential, p 1.18e-8)
- CASC3: (potential, p 2.99e-4)
- DYNLRB1: (potential, p 2.77e-4)
- SASS6: (validated, p 7.41e-5)
- CCNE2 (cyclin E2): (validated, p 6.11e-6)
- PMCH: (potential, p 3.43e-5)
- NDUFA12: (potential, p 2.17e-5)
- RUVBL2: (validated, p 4.22e-4)
- DNAJC11: (validated, p 8.37e-4)
- NAE1: (validated, p 5.78e-4)
- RPL37A: (potential, p 1.60e-6)
- SEC11A: (potential, p 4.68e-7)
- PPARG (peroxisome proliferator activated receptor gamma): (validated, p 8.34e-6)
- CCT7: (validated, p 2.96e-9)
- USP13: (validated, p 9.49e-5)
- HAUS7: (validated, p 6.78e-4)
- ZWILCH: (potential, p 1.40e-4)
- GPN3: (validated, p 5.35e-6)
- PRDX5: (validated, p 5.27e-5)
- CDK2 (cyclin dependent kinase 2): (validated, p 6.43e-4)
- ANKRD39: (potential, p 7.86e-5)
- RAD21: (potential, p 6.22e-4)
- RRP9: (validated, p 2.80e-7)
- SMUG1: (validated, p 3.75e-6)
- NUDCD1: (validated, p 4.04e-4)
- ERGIC3: (validated, p 9.19e-6)
- RAE1: (validated, p 1.42e-4)
- CCDC34: (validated, p 1.34e-5)
- MRAP: (potential, p 9.77e-4)
- CLTA: (validated, p 2.68e-5)
- RINL (Ras and Rab interactor like): (potential, p 1.16e-4)
- RPF2: (validated, p 9.97e-5)
- RPL5 (ribosomal protein L5): (validated, p 2.79e-5)
- YIF1B: (validated, p 6.17e-5)
- LRRC59: (validated, p 1.25e-9)
- PFDN4: (validated, p 3.31e-6)
- ARID3B: (potential, p 1.54e-4)
- SLC35B2: (validated, p 9.89e-5)
- PSMD14: (validated, p 3.36e-5)
- RPS15A: (potential, p 5.80e-5)
- GPKOW: (validated, p 1.95e-4)
- BIN1: (potential, p 4.11e-4)
- SPAG17: (potential, p 4.60e-5)
- KIFC1: (validated, p 3.01e-7)
- OSTC: (potential, p 2.08e-4)
- RPS4X: (potential, p 6.05e-6)
- BLM: (potential, p 1.77e-4)
- RMP24: (validated, p 2.81e-4)
- UBE2M: (validated, p 6.79e-7)
- METTL5: (validated, p 7.23e-6)
- LARP1: (potential, p 6.52e-4)
- ERH: (validated, p 3.83e-4)
- DRG1: (validated, p 8.93e-7)
- RPLP2 (ribosomal protein lateral stalk subunit P2): (validated, p 7.34e-5)
- TPX2: (validated, p 2.38e-10)
- MAD2L1 (mitotic arrest deficient 2 like 1): (potential, p 9.46e-9)
- EIF2A: (potential, p 5.82e-4)
- CPLX2: (potential, p 2.09e-4)
- DSN1: (validated, p 1.77e-5)
- METTL23: (validated, p 3.67e-4)
- AIRIM: (validated, p 7.76e-5)
- SLC61A1 (solute carrier family 61 member 1): (validated, p 3.64e-5)
- IRAK1: (validated, p 3.81e-4)
- RBMX2: (validated, p 6.88e-4)
- RAB11A: (potential, p 1.30e-4)
- GPRIN1: (validated, p 7.18e-4)
- HELLS: (validated, p 1.68e-4)
- UNG: (validated, p 5.42e-6)
- NOP10: (validated, p 2.53e-4)
- PSMC3IP: (validated, p 1.49e-5)
- RPS18: (potential, p 3.09e-4)
- DYNC1LI1: (validated, p 8.83e-4)
- DDX19A: (validated, p 9.41e-4)
- EIF2AK1: (potential, p 2.64e-4)
- DUS1L: (potential, p 8.41e-4)
- USP5 (ubiquitin specific peptidase 5): (potential, p 9.27e-4)
- WDR43: (validated, p 1.04e-4)
- GPSM2: (validated, p 6.34e-4)
- MRPL3: (validated, p 6.54e-5)
- PUSL1: (validated, p 3.23e-6)
- VRK1 (VRK serine/threonine kinase 1): (validated, p 5.95e-5)
- PSMD3: (potential, p 4.19e-6)
- SNRNP25: (potential, p 1.47e-4)
- PDGFRL: (potential, p 8.32e-4)
- CUTA: (potential, p 2.68e-4)
- TRMT6: (validated, p 9.04e-6)
- RPIA: (validated, p 1.12e-5)
- RPS8: (validated, p 1.42e-6)
- TMEM141: (potential, p 9.21e-5)
- SNRPB2: (validated, p 5.73e-5)
- ARPC1A: (potential, p 2.24e-6)
- PARP2: (validated, p 1.51e-4)
- CDK4: (validated, p 2.85e-8)
- DPM1: (validated, p 8.11e-4)
- MANEAL: (validated, p 3.46e-5)
- NCAPD2 (non-SMC condensin I complex subunit D2): (validated, p 2.81e-5)
- SKA3: (validated, p 9.75e-9)
- SMC1A: (potential, p 2.82e-4)
- POLQ: (potential, p 4.16e-5)
- HNRNPA3: (validated, p 3.61e-4)
- GTF3A: (validated, p 4.69e-5)
- AATF: (validated, p 3.43e-7)
- UBE2L3: (validated, p 2.77e-4)
- KIF15: (potential, p 6.23e-5)
- HMBS: (potential, p 7.38e-4)
- BRI3: (potential, p 5.84e-5)
- NR6A1: (validated, p 3.72e-5)
- EIF3M: (validated, p 3.76e-4)
- C15orf61: (potential, p 2.31e-4)
- ZC3H15: (validated, p 8.06e-5)
- CHAF1B: (validated, p 1.58e-4)
- CLSTN1: (potential, p 4.67e-4)
- ATP6V1F: (validated, p 3.97e-4)
- GATC: (validated, p 6.03e-5)
- EDC3: (validated, p 1.24e-5)
- GTF2E1: (potential, p 3.27e-4)
- GEMIN6: (validated, p 1.52e-6)
- NUP37: (validated, p 2.21e-4)
- KLHDC3: (validated, p 6.64e-5)
- ACHE: (potential, p 2.58e-5)
- CAMKMT (calmodulin-lysine N-methyltransferase): (potential, p 1.83e-4)
- UCK2: (validated, p 4.54e-6)
- LSM5: (validated, p 1.25e-5)
- RAB23: (potential, p 4.91e-6)
- SHCBP1: (validated, p 5.01e-8)
- KTI12: (validated, p 2.18e-5)
- HAUS1: (validated, p 1.36e-6)
- DNAJC2: (validated, p 4.90e-4)
- DDC: (potential, p 1.71e-5)
- PBK: (validated, p 3.97e-6)
- C15orf40: (potential, p 6.00e-4)
- RTN3: (validated, p 1.52e-4)
- ANXA2: (validated, p 5.03e-4)
- OST4: (validated, p 3.10e-4)
- ERN2: (potential, p 1.09e-8)
- RPL10: (potential, p 1.43e-4)
- DARS2: (potential, p 5.12e-4)
- MRPS24: (potential, p 4.55e-9)
- RPL36A: (potential, p 1.42e-5)
- PGD: (validated, p 6.71e-5)
- MRPL12: (validated, p 7.80e-4)
- REXO4 (RNA exonuclease 4): (validated, p 1.14e-4)
- PMM2: (potential, p 4.19e-4)
- LMAN2L: (validated, p 9.97e-4)
- CKAP4: (validated, p 1.39e-4)
- MEX3D: (potential, p 5.96e-4)
- DNTTIP1: (validated, p 1.04e-4)
- MFF (mitochondrial fission factor): (validated, p 1.16e-4)
- UNC45A: (validated, p 3.27e-5)
- FAM24B: (validated, p 4.60e-4)
- RALY (RALY heterogeneous nuclear ribonucleoprotein): (potential, p 3.87e-6)
- TMED2: (potential, p 9.36e-4)
- NUP35: (potential, p 9.05e-4)
- KHDRBS1: (validated, p 4.24e-4)
- NMB: (potential, p 4.84e-8)
- CKAP2L: (validated, p 2.29e-6)
- NOC2L: (potential, p 5.01e-5)
- POLD1: (validated, p 9.11e-5)
- TIMM13: (validated, p 8.36e-8)
- KIF11: (validated, p 9.18e-5)
- CCNYL1: (potential, p 9.65e-4)
- NANS: (validated, p 8.34e-6)
- RPS27A: (validated, p 3.59e-6)
- E2F5: (validated, p 6.47e-4)
- ACOT7: (validated, p 3.56e-6)
- MSH6: (potential, p 2.16e-4)
- CAPN1: (potential, p 9.77e-4)
- RNF7: (validated, p 4.71e-6)
- YTHDF1: (validated, p 9.03e-4)
- SLC25A5: (potential, p 2.75e-4)
- UBE2N: (validated, p 2.59e-5)
- PPIA: (validated, p 4.99e-9)
- ANGPT2: (validated, p 4.83e-5)
- FUCA2: (validated, p 6.24e-8)
- SLC7A11: (validated, p 5.22e-4)
- CPSF3: (validated, p 2.33e-5)
- SRI: (validated, p 1.85e-4)
- STRAP: (validated, p 1.41e-5)
- RPS26: (potential, p 4.96e-4)
- ASPHD1: (potential, p 5.88e-4)
- IL15RA: (validated, p 1.91e-4)
- ARL8B: (validated, p 5.42e-4)
- TMEM107: (potential, p 7.43e-4)
- FLYWCH2: (validated, p 1.49e-5)
- XRCC2: (potential, p 3.44e-4)
- LRRC47: (validated, p 6.41e-5)
- TSLIG1: (validated, p 2.37e-4)
- PTMA: (validated, p 3.07e-5)
- RNPS1: (validated, p 2.53e-4)
- TMEM182: (potential, p 8.28e-4)
- MELK: (validated, p 6.82e-6)
- POMP (proteasome maturation protein): (validated, p 8.15e-4)
- POLG2: (validated, p 1.52e-4)
- LAMTOR1: (validated, p 5.49e-4)
- SLC29A3: (validated, p 5.85e-4)
- RANBP1 (RAN binding protein 1): (validated, p 1.86e-7)
- SPAST: (validated, p 3.10e-4)
- CBX2 (chromobox 2): (validated, p 1.05e-5)
- RNF26: (validated, p 2.99e-5)
- ASB1: (validated, p 7.04e-4)
- SUV39H2: (validated, p 1.25e-4)
- IAH1: (validated, p 8.87e-5)
- NIF3L1: (validated, p 9.04e-4)
- DEPDC1B: (validated, p 8.56e-6)
- MRPL37: (validated, p 8.56e-4)
- PFKM: (potential, p 8.47e-4)
- UBA52: (validated, p 6.10e-5)
- SRPK1: (validated, p 1.01e-4)
- PPIH: (validated, p 2.52e-4)
- CSE1L: (validated, p 4.19e-4)
- UXT: (validated, p 5.84e-5)
- GINS3: (validated, p 2.68e-4)
- NCAPG: (validated, p 7.02e-8)
- MCM2: (validated, p 8.17e-8)
- TLCD1: (validated, p 3.43e-6)
- FLOT1: (validated, p 8.07e-4)
- IFT20: (validated, p 2.36e-4)
- COX8A (cytochrome c oxidase subunit 8A): (potential, p 9.13e-6)
- PES1: (validated, p 1.40e-5)
- WAC: (potential, p 8.92e-4)
- SHQ1 (SHQ1, H/ACA ribonucleoprotein assembly factor): (validated, p 9.45e-4)
- SUPT4H1: (potential, p 6.44e-5)
- ERAL1: (validated, p 9.15e-6)
- NHSL3: (validated, p 1.17e-4)
- CDCA3: (validated, p 1.08e-10)
- RBM4: (validated, p 1.04e-4)
- MRPS7: (validated, p 1.92e-5)
- HM13: (validated, p 2.42e-5)
- CSTF2: (validated, p 8.68e-5)
- RAC1: (validated, p 2.76e-5)
- PCMT1: (validated, p 9.76e-4)
- UXS1: (validated, p 5.50e-4)
- LZIC: (validated, p 3.53e-4)
- MYBL2: (validated, p 9.59e-9)
- HSP90AB1: (validated, p 2.93e-4)
- SKA1: (validated, p 1.20e-8)
- PDRG1: (validated, p 2.71e-5)
- PDIA6: (validated, p 1.04e-6)
- FBXO43: (potential, p 7.87e-4)
- TMEM101: (validated, p 1.73e-5)
- FERMT1 (FERM domain containing kindlin 1): (potential, p 8.48e-4)
- MRPS5: (validated, p 1.10e-6)
- MRPL45 (mitochondrial ribosomal protein L45): (potential, p 4.38e-5)
- STEAP2: (potential, p 2.20e-5)
- AARSD1: (potential, p 1.18e-4)
- FANCI: (validated, p 2.62e-4)
- CACNG4: (potential, p 8.75e-4)
- PHC2: (validated, p 6.78e-4)
- TMEM164: (validated, p 8.10e-4)
- ZWINT (ZW10 interacting kinetochore protein): (validated, p 2.02e-5)
- TROAP: (validated, p 4.42e-8)
- ATP6V1C2 (ATPase H+ transporting V1 subunit C2): (potential, p 5.40e-7)
- NUCLEOLIN: (validated, p 3.33e-7)
- EIF2B1: (validated, p 4.54e-4)
- IGSF3: (validated, p 9.37e-4)
- RPL29: (validated, p 6.77e-6)
- E2F8: (validated, p 6.61e-5)
- POLA2: (validated, p 7.86e-4)
- DUSP14 (dual specificity phosphatase 14): (potential, p 8.11e-4)
- UBE2V1: (validated, p 3.63e-4)
- UBA2: (validated, p 7.80e-4)
- CAMK2N1 (calcium/calmodulin dependent protein kinase II inhibitor 1): (validated, p 6.25e-5)
- CDC20: (validated, p 9.25e-9)
- MYC: (potential, p 4.83e-4)
- RBM15B: (validated, p 8.56e-4)
- YBX1: (validated, p 4.48e-8)
- MPI: (potential, p 5.50e-4)
- MKRN1: (potential, p 1.17e-4)
- HDAC11: (validated, p 4.39e-4)
- UMPS: (potential, p 9.64e-4)
- IDH3B: (validated, p 2.34e-4)
- PLK1: (validated, p 9.70e-9)
- STARD7: (potential, p 2.80e-6)
- RPS28: (potential, p 2.64e-6)
- TK1: (validated, p 1.56e-5)
- PCID2 (PCI domain containing 2): (validated, p 1.35e-4)
- KGD4: (potential, p 6.13e-4)
- KIF18B (kinesin family member 18B): (validated, p 8.91e-5)
- PUS7: (validated, p 6.18e-6)
- EME1: (validated, p 3.24e-6)
- STX1A: (validated, p 4.54e-4)
- EXOSC7: (potential, p 7.49e-4)
- MRPL23 (mitochondrial ribosomal protein L23): (potential, p 5.00e-4)
- KIF18A: (validated, p 8.13e-7)
- CENPA (centromere protein A): (validated, p 1.70e-9)
- PDSS1: (validated, p 6.33e-5)
- POLE4: (validated, p 1.66e-6)
- VSNL1: (potential, p 6.66e-5)
- HDGF: (validated, p 2.85e-4)
- UQCR10: (potential, p 3.19e-4)
- NDUFB2: (potential, p 5.94e-4)
- UQCRH: (validated, p 1.49e-7)
- JMJD6: (validated, p 4.85e-5)
- TMED9: (potential, p 9.89e-4)
- JAGN1: (validated, p 1.39e-9)
- XPO5: (validated, p 6.53e-5)
- ORMDL2: (validated, p 8.60e-6)
- MRPS2: (potential, p 3.69e-4)
- GALK2: (potential, p 3.67e-4)
- FAM133A: (potential, p 1.15e-4)
- MAD2L2: (validated, p 5.48e-4)
- DEPDC1: (validated, p 7.37e-9)
- E2F1: (validated, p 4.86e-7)
- CHEK1: (validated, p 6.72e-4)
- GRB2: (validated, p 8.14e-4)
- CORO1C: (validated, p 6.54e-4)
- PSMG2: (potential, p 4.39e-5)
- AAGAB: (potential, p 9.14e-4)
- SPAG5: (validated, p 8.67e-7)
- TRAPPC3: (validated, p 6.33e-4)
- SLC4A2: (validated, p 8.83e-4)
- COPS8 (COP9 signalosome subunit 8): (validated, p 1.27e-4)
- VMA21: (validated, p 5.07e-7)
- PPP2R1A: (validated, p 1.86e-5)
- TBC1D13: (validated, p 6.35e-4)
- POLR1D: (validated, p 5.30e-5)
- RACGAP1: (validated, p 3.27e-7)
- SNX17: (potential, p 6.58e-5)
- NIPA1: (potential, p 8.82e-4)
- ZIC2: (validated, p 1.08e-4)
- CDC25C (cell division cycle 25C): (validated, p 6.28e-8)
- SLC44A4: (potential, p 1.39e-5)
- PSMD1: (validated, p 1.87e-4)
- RAD51C: (validated, p 1.02e-7)
- FAF1: (validated, p 6.14e-6)
- EMD (emerin): (potential, p 5.26e-4)
- LRP4: (potential, p 5.81e-4)
- TMEM60: (potential, p 4.19e-5)
- NFU1: (potential, p 1.76e-5)
- RPN2: (validated, p 6.08e-4)
- CSNK2B: (potential, p 2.71e-4)
- CBX3: (validated, p 1.05e-6)
- PRR11: (validated, p 1.25e-7)
- CCT8: (validated, p 5.27e-5)
- PKIB: (validated, p 2.06e-6)
- SCML2: (validated, p 3.11e-4)
- UBOX5 (U-box domain containing 5): (potential, p 1.56e-4)
- PRR13: (validated, p 5.36e-5)
- NOP14: (potential, p 1.21e-4)
- MRPL15: (potential, p 2.79e-4)
- COASY: (validated, p 1.44e-5)
- BRIX1: (validated, p 1.11e-4)
- SMYD3: (potential, p 2.18e-5)
- MUL1: (potential, p 2.37e-4)
- TNIP2: (potential, p 1.90e-4)
- ADISSP: (validated, p 3.54e-7)
- PIGW: (potential, p 1.21e-4)
- PKMYT1 (protein kinase, membrane associated tyrosine/threonine 1): (validated, p 3.71e-6)
- RAB15: (validated, p 1.17e-4)
- LDHA: (validated, p 4.81e-6)
- PRIM2 (DNA primase subunit 2): (validated, p 1.38e-5)
- MRTO4: (validated, p 7.74e-8)
- MANBAL: (validated, p 1.02e-5)
- PRC1: (validated, p 1.27e-7)
- PWP1: (validated, p 2.52e-4)
- PRKAG1: (validated, p 5.40e-4)
- RDM1: (potential, p 7.07e-9)
- FBL: (validated, p 5.45e-7)
- VDAC2: (validated, p 1.03e-4)
- RPL30 (ribosomal protein L30): (potential, p 4.26e-4)
- MIPOL1: (validated, p 5.04e-4)
- TRIP4: (potential, p 2.63e-4)
- SF3A3: (validated, p 1.20e-4)
- SDHAF2: (validated, p 7.62e-4)
- IGF2BP3: (potential, p 2.63e-9)
- RAB40B: (potential, p 1.36e-4)
- VPS25: (potential, p 5.72e-7)
- SNTA1: (potential, p 1.47e-5)
- NDUFB11 (NADH:ubiquinone oxidoreductase subunit B11): (potential, p 4.69e-4)
- GNL2: (validated, p 3.42e-5)
- ANKRD27: (validated, p 8.10e-4)
- CHAF1A: (potential, p 4.73e-5)
- PEF1: (validated, p 2.10e-4)
- MRPS23: (validated, p 3.98e-7)
- TPRKB: (validated, p 2.18e-6)
- NDUFS3: (validated, p 4.92e-4)
- FAM32A: (validated, p 3.75e-4)
- MTFP1 (mitochondrial fission process 1): (validated, p 1.01e-5)
- PTTG1: (validated, p 1.00e-9)
- APEX1: (validated, p 8.78e-6)
- MRPS35: (validated, p 5.82e-5)
- MIF: (potential, p 5.90e-5)
- UBE2F: (validated, p 1.38e-5)
- RPL13A: (potential, p 1.43e-4)
- CCNE1: (validated, p 2.76e-4)
- CUEDC1: (validated, p 5.25e-4)
- DBF4: (potential, p 5.43e-5)
- PACSIN3: (potential, p 1.58e-4)
- WDR12: (validated, p 8.28e-4)
- MRPS11: (potential, p 6.52e-6)
- YRDC: (validated, p 4.14e-5)
- UBE2J2: (validated, p 3.46e-5)
- SEMA4B: (potential, p 5.35e-4)
- KIAA2013: (validated, p 6.97e-4)
- CENPF: (validated, p 1.26e-5)
- DIAPH3: (potential, p 1.52e-7)
- PLCB1: (validated, p 1.10e-4)
- NCAPH: (validated, p 3.91e-7)
- MED19: (validated, p 5.91e-4)
- YARS2: (validated, p 3.87e-4)
- EIF3B: (validated, p 2.40e-8)
- SLC9D1: (validated, p 9.26e-4)
- ZNF207: (validated, p 1.90e-4)
- NKAP: (validated, p 2.55e-4)
- CCT4: (validated, p 6.67e-6)
- PSMD9: (potential, p 1.03e-4)
- CCNB2: (validated, p 1.08e-7)
- TMEM69: (validated, p 7.16e-4)
- BEND3: (potential, p 8.21e-4)
- GDPD1: (validated, p 2.56e-8)
- EIF3G: (potential, p 1.04e-4)
- TMEM201: (validated, p 2.09e-4)
- SGCE: (potential, p 5.49e-4)
- MCM4: (validated, p 5.39e-5)
- RAB6B (RAB6B, member RAS oncogene family): (potential, p 8.27e-6)
- UQCC6: (potential, p 1.51e-6)
- SLC38A12: (validated, p 4.81e-4)
- YWHAZ (tyrosine 3-monooxygenase/tryptophan 5-monooxygenase activation protein zeta): (validated, p 6.36e-4)
- PSMG3: (validated, p 1.01e-4)
- AKR1C4: (potential, p 2.52e-5)
- MCM3: (validated, p 8.22e-6)
- EIF2B4: (validated, p 1.99e-4)
- NUDC: (validated, p 2.78e-4)
- CTNNBIP1: (validated, p 4.50e-5)
- RPUSD3: (validated, p 7.15e-5)
- LRRC1: (potential, p 7.77e-5)
- FOXM1: (validated, p 7.32e-7)
- BIRC5: (validated, p 4.42e-10)
- CABLES2: (potential, p 3.46e-4)
- ARPC4: (validated, p 6.23e-7)
- EIF6: (validated, p 7.14e-5)
- DDOST: (validated, p 6.71e-7)
- PLOD2: (validated, p 2.42e-5)
- RPLP1: (potential, p 1.63e-8)
- NT5DC3: (validated, p 3.04e-5)
- SERBP1: (validated, p 1.80e-5)
- FTH1: (validated, p 1.12e-4)
- EXOSC10: (validated, p 8.53e-4)
- PRR19: (validated, p 3.43e-5)
- RPL23: (validated, p 2.64e-4)
- BFAR: (potential, p 5.23e-4)
- GOLT1B (golgi transport 1B): (validated, p 2.33e-4)
- DNAH11: (potential, p 2.16e-5)
- AHCY: (potential, p 1.93e-7)
- PRR7: (validated, p 9.43e-4)
- GCNT3: (validated, p 4.09e-4)
- TCOF1: (validated, p 8.26e-4)
- ZDHHC9: (potential, p 9.19e-7)
- PSME3: (validated, p 2.18e-4)
- ARF4: (validated, p 1.28e-4)
- HES6: (potential, p 2.15e-5)
- GDI2: (validated, p 6.67e-4)
- LAGE3: (validated, p 1.67e-4)
- PRMT5: (validated, p 5.60e-4)
- PRPF19: (validated, p 5.03e-5)
- CDC123: (validated, p 1.94e-4)
- ADCK2: (potential, p 4.66e-5)
- TRIM37: (validated, p 4.08e-6)
- RPL22 (ribosomal protein L22): (potential, p 1.47e-7)
- ZSCAN2: (potential, p 8.14e-4)
- ANLN: (validated, p 8.72e-10)
- SND1: (potential, p 1.75e-5)
- RPL38: (validated, p 3.27e-4)
- CTDSPL: (potential, p 2.41e-4)
- PIGF: (validated, p 6.44e-6)
- IRAK2: (validated, p 1.22e-4)
- PSMD11: (validated, p 1.22e-4)
- NID1: (potential, p 1.84e-4)
- EXOC4: (potential, p 3.05e-4)
- NOMO1: (potential, p 3.63e-4)
- PSMA7: (validated, p 5.26e-4)
- PGP: (potential, p 5.54e-5)
- ARPC3 (actin related protein 2/3 complex subunit 3): (validated, p 5.07e-4)
- CKAP2: (validated, p 5.22e-5)
- TOMM34: (validated, p 1.68e-4)
- ZSWIM5: (potential, p 2.74e-4)
- POLR2J: (validated, p 2.73e-5)
- TPD52L2: (validated, p 6.67e-5)
- PCBP2: (validated, p 1.67e-5)
- DDX56: (potential, p 8.17e-4)
- PTDSS2: (validated, p 5.95e-4)
- CHCHD3: (validated, p 1.83e-5)
- ENTREP3: (potential, p 9.49e-4)
- SRM: (validated, p 4.25e-7)
- PRTFDC1: (potential, p 3.00e-4)
- PAFAH1B3: (validated, p 5.77e-5)
- CSNK2A1: (validated, p 8.14e-5)
- ZDHHC12: (potential, p 3.93e-5)
- TEX10 (testis expressed 10): (validated, p 5.71e-4)
- THOC5 (THO complex subunit 5): (validated, p 7.51e-5)
- PDCL3: (validated, p 1.95e-5)
- NEDD4L: (potential, p 6.67e-4)
- PLEKHG6: (potential, p 4.02e-5)
- RNF216: (validated, p 8.95e-4)
- NEU1: (potential, p 4.89e-5)
- WDHD1: (potential, p 5.58e-5)
- TXLNG: (potential, p 9.80e-4)
- MAP2K2: (potential, p 1.42e-6)

Gene class: Unfavorable prognostic genes in Liver Hepatocellular Carcinoma (validation)
